Organism: Mus musculus
Source: miEAA, miRBase Seed family mature

microRNAs (1):
mmu-miR-101b-5p

microRNA set: CGGUUAU
